# regulation of response to endoplasmic reticulum stress

Organism: Macaca mulatta
Source: Gene Ontology annotations
Aspect: biological process
Evidence codes: IBA biological aspect of ancestor; IEA electronic annotation

Any process that modulates the frequency, rate or extent of response to endoplasmic reticulum stress.

Genes annotated directly (2):
- MANF (mesencephalic astrocyte derived neurotrophic factor): involved in, IEA
- SIGMAR1 (sigma non-opioid intracellular receptor 1): involved in, IBA

Further genes annotated to more specific terms (63):
A0A5F8ALB9, AGR2, AKT1, AKT2, AKT3, ALOX5, AQP11, ATF6, ATF6B, ATXN3, BAG6, BCAP31, BCL2L1, BFAR, BOK, CLU, COPS5, CREB3, DDIT3, DDRGK1, EDEM1, EDEM2, EIF2AK3, ERN1, ERP29,
FICD, HERPUD1, HSPA5, HYOU1, LPCAT3, LRRK2, NCK1, NCK2, NR1H3, OPA1, PARK7, PIK3R1, PRKN, PTPN1, RNF183, RNFT1, RNFT2, SGTA, SHISA5, SIK2, SIRT1, SVIP, SYVN1, TMBIM6, TMEM259,
TMEM33, TMX1, UBQLN1, UBQLN2, UBXN1, UBXN2A, UFL1, USP13, USP14, USP19, USP25, WFS1, XBP1

Identifier: GO:1905897
Synonyms: regulation of cellular response to endoplasmic reticulum stress; regulation of ER stress response; regulation of response to ER stress
Parent terms: is a regulation of cellular response to stress
Regulates: regulates response to endoplasmic reticulum stress
Child terms with annotated genes: regulation of endoplasmic reticulum unfolded protein response (22); regulation of endoplasmic reticulum stress-induced intrinsic apoptotic signaling pathway (21); negative regulation of response to endoplasmic reticulum stress (34); regulation of ERAD pathway (23); positive regulation of response to endoplasmic reticulum stress (28)
